GEMIN6
Homo sapiens, Harmonizome dataset Pathway Commons Protein-Protein Interactions

gem (nuclear organelle) associated protein 6. GEMIN6 is part of a large macromolecular complex, localized to both the cytoplasm and the nucleus, that plays a role in the cytoplasmic assembly of small nuclear ribonucleoproteins (snRNPs). Other members of this complex include SMN (MIM 600354), GEMIN2 (SIP1; MIM 602595), GEMIN3 (DDX20; MIM 606168), GEMIN4 (MIM 606969), and GEMIN5 (MIM 607005).[supplied by OMIM, Jul 2002] (NCBI Entrez Gene Database, 79833)

Link: http://www.ncbi.nlm.nih.gov/gene/79833
Set type: interacting protein
Association: protein-protein associations from low-throughput or high-throughput protein-protein interaction data
Measurement: association by data aggregation

Genes (598):
AAAS ABCF1 ABCF3 ACTB ACTL6A ACTR1A ACTR2 ADNP AFG2A AHNAK AKAP8 ANAPC1 ANAPC2 ANAPC7 ANKHD1 ANKRD13A ANKRD17 ANLN ANXA1 ANXA11 ANXA7 AP1B1 ARCN1 ARFIP1 ARGLU1
ARHGEF1 ARHGEF2 ARID1A ATG3 ATG4B AURKB BAZ1A BCAS2 BCLAF1 BID BRD2 BRD4 BRD7 BRD8 BTAF1 BUB1 BUB1B BUB3 BZW1 CALM1 CAPG CAPZA1 CARD10 CCNB1 CCT2
CCT3 CCT4 CCT5 CCT6A CCT7 CCT8 CDC16 CDC20 CDC23 CDC27 CDC5L CDC73 CDK9 CDKN2AIP CEP170 CHD1L CHD8 CHEK1 CHERP CKAP5 CLASP1 CLINT1 CLNS1A CNOT1 CNOT10
CNOT12 CNOT3 COPA COPB1 COPB2 COPG1 COPG2 COPS2 COPS3 COPS4 COPS5 COPS6 COPS8 CPSF2 CPSF3 CPSF7 CSE1L CSTF3 CTNNA1 CTNND1 CUL1 CUL4A CWC15 DCAF1 DCAF8
DCTN2 DDA1 DDB1 DDX17 DDX19A DDX19B DDX20 DDX39A DDX39B DDX3X DDX41 DDX42 DDX47 DDX5 DDX6 DEPDC7 DIAPH1 DIDO1 DMAP1 DNAJA1 DNM1L DNM2 DOCK5 DOCK8 DRG1
DSP DTYMK DYNC1H1 DYNC1I2 DYNC1LI1 DYNC1LI2 ECT2 EDC4 EEF1A1 EFTUD2 EGFR EHD1 EHD4 EHMT1 EIF2B4 EIF2D EIF2S3 EIF3B EIF3G EIF3I EIF4A1 EIF4A2 EIF4A3 EIF4G2 EIF5B
ELAVL1 ELF2 ELP1 EME1 ENAH EPB41L3 EPPK1 EPS8L2 ERAL1 ERCC1 ERCC4 ERCC6L ERH ETF1 ETV6 EWSR1 EXOC2 EXOC4 EXOC5 EXOC7 EXOSC10 FAF1 FANCD2 FANCI FASN
FBL FEN1 FERMT1 FHOD1 FKBP10 FUBP1 FUS GABARAP GAPDH GATAD2A GCN1 GEMIN2 GEMIN4 GEMIN5 GEMIN7 GEMIN8 GMPS GNAS GNB3 GOLGB1 GPS1 GPS2 GSDME GTF2I GTF3C2
GTF3C5 GTPBP1 GULP1 H2AC4 HAUS7 HBS1L HDAC1 HDAC2 HDLBP HELLS HIC2 HIP1R HIRA HLTF HNRNPA2B1 HNRNPC HNRNPF HNRNPH1 HNRNPH3 HNRNPK HNRNPM HNRNPR HNRNPU HSP90AA1 HSP90AB1
HSP90B1 HSPA12A HSPA5 HSPA6 HSPA8 HSPB1 HSPD1 HUWE1 ILF2 INTS1 INTS3 INTS6 INTS8 IPO5 IPO7 IPO9 IQGAP1 ITPK1 KANSL1 KDM1A KHDRBS1 KIF11 KIF21A KIF2C KIF4A
KNL1 KPNA2 KPNB1 KRT3 KRT4 KRT84 LAS1L LENG9 LIMS1 LMNA LMO7 LRRC1 LRRC40 LRWD1 LSM11 MACF1 MAD1L1 MAGEE2 MAP2K4 MAP2K7 MAP7 MARK2 MATR3 MDN1 MED12
MED12L MED16 MED4 MELK MMS19 MPP2 MRE11 MSH2 MSH6 MTA2 MTA3 MTREX MUS81 MVP MYBBP1A MYH11 MYH9 MYO15B NACC1 NAT10 NBN NCAPD2 NCAPH NCOR1 NDC80
NELFB NF1 NFKB2 NIBAN2 NIPBL NONO NOP56 NPM1 NRG1 NSF NSUN5 NUDC NUDT21 NUF2 NUP107 NUP133 NUP153 NUP155 NUP160 NUP188 NUP205 NUP210 NUP214 NUP35 NUP37
NUP42 NUP43 NUP50 NUP54 NUP58 NUP62 NUP85 NUP88 NUP93 NUP98 ORC2 ORC3 OXSR1 PAGR1 PAK4 PARP1 PARVA PARVB PCBP1 PCBP2 PCNT PDLIM7 PELO PFKM PFKP
PHGDH PICALM PKN2 PLEC PLK1 PLRG1 PNN POLD1 POLR1C POLR3D POLR3E POM121 PPFIA1 PPM1D PPP1CA PPP2R1A PRCC PRKDC PRMT5 PRP4K PRPF19 PRPF3 PRPF6 PRPF8 PSMA1
PSMA2 PSMA3 PSMA4 PSMA5 PSMA6 PSMA7 PSMB1 PSMB2 PSMB3 PSMB5 PSMC1 PSMC2 PSMC3 PSMC4 PSMC5 PSMC6 PSMD1 PSMD11 PSMD12 PSMD13 PSMD2 PSMD3 PSMD6 PSME3 PSTPIP2
PTBP1 PTBP2 PTBP3 PUM1 RACGAP1 RAD18 RAD50 RAE1 RALY RAN RANBP2 RANGAP1 RAVER1 RBBP4 RBBP5 RBBP7 RBM17 RBM39 RBM4 RBM45 RBM7 RBMX RCOR1 RFC2 RFC3
RFC4 RFC5 RFX1 RFX5 RIF1 RNF130 RNF17 RNF32-DT ROCK2 RPL13 RPL22 RPL24 RPL31 RPLP0 RPS13 RPS6KA4 RPS6KB2 RTCB RUVBL1 RUVBL2 RXRB S100A8 SART1 SCAF8 SCRIB
SCYL2 SEC23A SEC24C SEH1L SENP3 SEPTIN9 SETX SF3A1 SF3A2 SF3A3 SF3B1 SF3B2 SF3B3 SFI1 SFPQ SHC1 SHROOM3 SIN3A SLC25A13 SLIRP SLX1B SLX4 SLX4IP SMARCA5 SMARCAD1
SMARCB1 SMARCC1 SMARCC2 SMARCD1 SMARCE1 SMC1A SMC2 SMC3 SMC4 SMCHD1 SMN2 SNAPC4 SNRNP200 SNRNP40 SNRNP70 SNRPA SNRPA1 SNRPB SNRPD1 SNRPD2 SNRPD3 SNRPE SNRPF SNRPG SNW1
SNX12 SNX2 SPEN SPTAN1 SPTBN1 SREK1 SRP54 SRP68 SRP72 SRRM1 SRSF1 SRSF4 SRSF7 SSUH2 STAB1 STAG2 STAT3 STK24 STRAP SUGT1 SUMO1 SUPT16H SYMPK TAF15 TAF5L
TANC2 TARDBP TBL1XR1 TCP1 TGS1 THAP1 THRAP3 TIAL1 TIMM17B TLN1 TLN2 TMOD3 TMPO TNFAIP2 TNPO1 TPR TPX2 TRAP1 TRIM21 TRIM28 TRIP13 TRMT1L TRRAP TRUB1 TSG101
TUBA1C TUBA4A TUBB TUBB4B TUBG1 TUBGCP2 TUBGCP3 TUBGCP4 TULP3 TWF1 U2AF1 U2AF2 U2SURP UBA5 UBC UBE2M UBE2N UBE2S UBL4A UBN1 UCHL5 UMPS UNC45A UNG UPF1
UPF2 UQCRC2 USO1 USP10 USP24 USP39 VIM VPS33A VPS33B VPS36 VPS51 WDR18 WDR33 WDR77 WRNIP1 XPO5 XRN2 YEATS4 YLPM1 YWHAE ZBTB7C ZC3HC1 ZNF638
